GO term: regulation of telomere maintenance
Species: Arabidopsis thaliana
Database: Gene Ontology annotations
Description: Any process that modulates the frequency, rate or extent of a process that affects and monitors the activity of telomeric proteins and the length of telomeric DNA.
Identifier: GO:0032204
Parent terms: is a regulation of chromosome organization; is a regulation of DNA metabolic process
Regulates: regulates telomere maintenance
Child terms with annotated genes: negative regulation of telomere maintenance (2); positive regulation of telomere maintenance (1); regulation of telomere maintenance via telomere lengthening (4); regulation of t-circle formation (1)
Aspect: biological process
Evidence codes: IBA biological aspect of ancestor; IGI genetic interaction; IMP mutant phenotype; IPI physical interaction

Genes annotated directly (5):
- WHY1 (ssDNA-binding transcriptional regulator): involved in, IMP PMID:17217467
- ATM (Serine/Threonine-kinase ATM-like protein): acts upstream of or within, IGI with TERT PMID:17989233
- AT5G62760 (P-loop containing nucleoside triphosphate hydrolases superfamily protein): involved in, IBA
- ATR (Ataxia telangiectasia-mutated and RAD3-like protein): acts upstream of or within, IGI with TERT PMID:16166376
- BT2 (BTB and TAZ domain protein 2): acts upstream of or within, IPI with TAC1 PMID:17220202 | involved in, IBA

Complexes and other annotated entities (1):
- WHY1 complex: involved in, IMP PMID:17217467

Further genes annotated to more specific terms (4):
AtPOT1b, MDO1, AtPOT1a, AT1G79950
